mitochondrial L-ornithine transmembrane transport
Saccharomyces cerevisiae S288C, Gene Ontology annotations

The process in which L-ornithine is transported across a mitochondrial membrane, into or out of the mitochondrion.

Identifier: GO:1990575
Parent terms: is a L-ornithine transmembrane transport; is a mitochondrial transmembrane transport
Aspect: biological process
Evidence codes: IBA biological aspect of ancestor; IDA direct assay

Genes annotated directly (3):
- ORT1 (Ort1p): involved in, IDA PMID:9237680; IBA
- YMC1 (organic acid transporter): involved in, IBA
- YMC2 (organic acid transporter): involved in, IBA
